presumptive telencephalon
Danio rerio, FishEnrichr library Phenotype GeneRIF

Set type: genes linked to the term through PubMed papers that mention both

Genes (18):
- 192346
- anos1a (anosmin 1a)
- ar (androgen receptor)
- boc (BOC cell adhesion associated, oncogene regulated)
- cdo1 (cysteine dioxygenase, type I)
- cxcl12a (C-X-C motif chemokine ligand 12a)
- cxcr4b (C-X-C motif chemokine receptor 4b)
- cyp26c1 (cytochrome P450 family 26 subfamily C member 1)
- foxp2 (forkhead box P2)
- lmo4b (LIM domain only 4b)
- nr2e1 (nuclear receptor subfamily 2, group E, member 1)
- nr2e3 (nuclear receptor subfamily 2, group E, member 3)
- olig2 (oligodendrocyte lineage transcription factor 2)
- pcdh19 (protocadherin 19)
- rax (retina and anterior neural fold homeobox)
- sfrp1a (secreted frizzled-related protein 1a)
- six3b (SIX homeobox 3b)
- zic1 (zic family member 1 (odd-paired homolog, Drosophila))
